Gene set: muscle organ development (GO:0007517)
Species: Caenorhabditis elegans
Database: WormEnrichr library GO Biological Process GeneRIF Predicted zscore
Set type: genes predicted for the term from their co-expression with genes already linked to it

Genes (200):
aars-2, agef-1, ama-1, ani-2, atad-3, atl-1, B0511.12, C28H8.3, C30G12.6, catp-6, cct-2, cct-6, cdh-5, ced-7, chc-1, cip-2A, clh-5, clk-2, clu-1, cmtr-1, cogc-1, cogc-4, cogc-6, copa-1, copb-1,
copb-2, copd-1, copg-1, cra-1, cyk-3, D1044.6, dcaf-1, dip-2, dis-3, disl-2, duo-1, ears-1, eat-3, ecps-1, eel-1, egl-45, ego-1, eif-3.C, ekl-6, emb-9, emc-1, enpl-1, F23H11.2, F25G6.9, F44E7.4,
F45F2.10, F59H6.5, farl-11, fask-1, fbf-1, fbf-2, fbxl-3, fem-1, fln-1, fzr-1, gcn-1, gex-3, glh-4, gly-10, gly-3, gmps-1, golg-2, gop-1, gyf-1, hecd-1, hgap-2, him-1, hipr-1, hpo-11, hpo-27,
hpo-29, hsp-110, hum-2, imph-1, ints-1, ints-2, ints-4, K04C2.2, kdin-1, larp-1, let-630, let-711, let-716, lrpr-1, lst-6, M01B12.4, marc-6, mars-1, mask-1, mct-2, met-2, mig-6, mma-1, mon-2, mrck-1,
msh-6, mtm-10, mut-7, natc-1, nkcc-1, nol-6, npp-12, npp-14, npp-6, npp-9, nra-2, nsf-1, pad-1, pars-1, pezo-1, pgl-3, phka-1, pid-5, pifk-1A, pld-1, plx-1, pmr-1, prg-1, psme-4, ptr-19,
R06F6.8, R148.3, rbc-2, reps-1, rha-2, rig-4, rin-1, rme-8, rmh-1, rpn-1, rpoa-2, rrf-3, rtel-1, sart-3, sax-7, scyl-1, sec-16A.1, sec-23, sec-24.1, sel-2, skih-2, smc-6, smgl-1, snx-13, srgp-1,
T05H10.1, T11G6.5, T14B4.1, T24B8.7, tars-1, tat-3, tat-5, tbc-9, tftc-1, tol-1, top-3B, trpp-8, ttc-17, ttc-37, ttc-7, uba-1, ubr-1, ubr-4, unc-116, unc-40, uso-1, vab-1, viln-1, vps-11, vps-13A,
vps-13D, vps-15, vps-16, vps-35, vps-50, vps-8, W06E11.1, wago-1, wrn-1, xpd-1, xpo-3, Y37H2A.18, Y39A1A.22, Y41D4B.4, Y45F10D.7, Y48C3A.20, Y54E10A.11, Y54E2A.4, Y75B8A.13, Y92H12A.5, ZK1236.1, ZK688.5, znfx-1, zyg-8, zyg-9
